# MIRAGE syndrome ORPHA:494433

Organism: Homo sapiens
Source: Enrichr library Orphanet Augmented 2021
Set type: genes associated with a disease
Resource: http://www.orphadata.org/

Genes (101):
PARP14, IRF1, ERAP1, DTX3L, PARP9, IFI35, SQOR, IFI44L, IRF2, PSMB8, CLEC2B, GIMAP2, BTN3A1, PHF11, OAS2, PLEKHA2, ALPK1, TNFSF10, PSMB9, SRGN, IL7R, MLKL, TRIM34, SLFN5, APOL6,
APOL3, IL10RB, DAPP1, SP110, TLR1, UBA7, IFI16, STAT1, EVI2B, PARP12, NFKB1, CASP8, B2M, OSTF1, GBP3, APOL1, SP100, SAMD9L, GLIPR1, NLRC5, DPYD, TAP2, BTN3A3, RSAD2, RAC2,
IRAK4, GBP2, SP140L, CD58, DDX60, PTPN22, CTSS, TRIM21, RIGI, NCF2, TNFAIP3, OASL, MR1, GBP1, RUNX1, TANK, BIRC3, ZC3HAV1, STK17B, STING1, NMI, TLR6, OAS3, TAP1, CASP1,
RNASEL, ERAP2, TRIM38, LPXN, BTN3A2, STX11, CD274, ELF1, ZNFX1, IFIT3, IFIH1, ADGRE5, CARD6, IFI44, RTP4, CASP4, IFIT2, PTGER4, DDX60L, MBNL1, SAMD9, TAPBPL, CARD16, CD44, OAS1,
ARHGDIB
